Set: Heme B Biosynthetic Process (GO:0006785)
Species: Homo sapiens
Database: Enrichr library GO Biological Process 2026
Set type: genes annotated to a Gene Ontology biological process
Resource: http://www.geneontology.org/

Genes (9):
PPOX, ABCB6, UROS, ALAD, FECH, HMBS, UROD, CPOX, ALAS2
